Organism: Homo sapiens
Source: miEAA, GO Annotations indirect mature

microRNAs (126):
hsa-miR-1-3p, hsa-miR-1-5p, hsa-miR-101-3p, hsa-miR-101-5p, hsa-miR-106a-5p, hsa-miR-106b-5p, hsa-miR-107, hsa-miR-1252-3p, hsa-miR-125a-3p, hsa-miR-125a-5p, hsa-miR-126-3p, hsa-miR-126-5p, hsa-miR-1277-5p, hsa-miR-1293, hsa-miR-133a-3p, hsa-miR-134-5p, hsa-miR-140-5p, hsa-miR-141-5p, hsa-miR-145-5p, hsa-miR-147a, hsa-miR-150-5p, hsa-miR-15a-5p, hsa-miR-15b-5p, hsa-miR-16-1-3p, hsa-miR-16-5p,
hsa-miR-17-5p, hsa-miR-181a-5p, hsa-miR-185-5p, hsa-miR-186-5p, hsa-miR-195-5p, hsa-miR-199a-3p, hsa-miR-199a-5p, hsa-miR-200b-3p, hsa-miR-200c-3p, hsa-miR-203a-3p, hsa-miR-205-3p, hsa-miR-205-5p, hsa-miR-206, hsa-miR-20a-5p, hsa-miR-20b-5p, hsa-miR-21-5p, hsa-miR-296-5p, hsa-miR-297, hsa-miR-299-3p, hsa-miR-29a-3p, hsa-miR-29b-3p, hsa-miR-29c-3p, hsa-miR-302d-3p, hsa-miR-3126-5p, hsa-miR-3163,
hsa-miR-320a-3p, hsa-miR-329-3p, hsa-miR-330-3p, hsa-miR-335-5p, hsa-miR-34a-5p, hsa-miR-34b-3p, hsa-miR-361-5p, hsa-miR-362-3p, hsa-miR-363-5p, hsa-miR-3646, hsa-miR-3662, hsa-miR-369-3p, hsa-miR-372-3p, hsa-miR-373-3p, hsa-miR-374a-5p, hsa-miR-374b-3p, hsa-miR-374b-5p, hsa-miR-378a-3p, hsa-miR-383-5p, hsa-miR-3924, hsa-miR-3941, hsa-miR-410-3p, hsa-miR-423-3p, hsa-miR-424-5p, hsa-miR-4263,
hsa-miR-429, hsa-miR-4483, hsa-miR-4497, hsa-miR-451b, hsa-miR-4524a-5p, hsa-miR-4524b-5p, hsa-miR-4719, hsa-miR-4735-5p, hsa-miR-4789-5p, hsa-miR-495-3p, hsa-miR-497-5p, hsa-miR-503-5p, hsa-miR-504-5p, hsa-miR-5193, hsa-miR-520g-3p, hsa-miR-520h, hsa-miR-567, hsa-miR-568, hsa-miR-5682, hsa-miR-5688, hsa-miR-5692a, hsa-miR-5692b, hsa-miR-5692c, hsa-miR-5694, hsa-miR-576-5p,
hsa-miR-598-5p, hsa-miR-603, hsa-miR-646, hsa-miR-660-3p, hsa-miR-670-5p, hsa-miR-6745, hsa-miR-6748-5p, hsa-miR-6756-5p, hsa-miR-6759-5p, hsa-miR-6766-5p, hsa-miR-6769a-5p, hsa-miR-6769b-5p, hsa-miR-6793-5p, hsa-miR-6838-5p, hsa-miR-6870-3p, hsa-miR-6871-3p, hsa-miR-6873-5p, hsa-miR-6875-5p, hsa-miR-7-1-3p, hsa-miR-7-2-3p, hsa-miR-718, hsa-miR-8485, hsa-miR-9-5p, hsa-miR-93-5p, hsa-miR-942-3p,
hsa-miR-95-5p

microRNA set: post-embryonic camera-type eye development (GO:0031077)
